Organism: Homo sapiens
Source: Enrichr library Rummagene transcription factors
Set type: gene sets mined from supplementary tables of open-access papers
Resource: https://rummagene.com/

Genes (30):
- ACAA1 (acetyl-CoA acyltransferase 1)
- ACAA2 (acetyl-CoA acyltransferase 2)
- ACAD11 (acyl-CoA dehydrogenase family member 11)
- ACADL (acyl-CoA dehydrogenase long chain)
- ACADSB (acyl-CoA dehydrogenase short/branched chain)
- ACAT1 (acetyl-CoA acetyltransferase 1)
- ACAT2 (acetyl-CoA acetyltransferase 2)
- ACOX1 (acyl-CoA oxidase 1)
- ACOX2 (acyl-CoA oxidase 2)
- ACSL1 (acyl-CoA synthetase long chain family member 1)
- ADH5 (alcohol dehydrogenase 5 (class III), chi polypeptide)
- ADHFE1 (alcohol dehydrogenase iron containing 1)
- AKR1A1 (aldo-keto reductase family 1 member A1)
- AKR1D1 (aldo-keto reductase family 1 member D1)
- ALDH7A1 (aldehyde dehydrogenase 7 family member A1)
- AUH (AU RNA binding methylglutaconyl-CoA hydratase)
- CYP2D6 (cytochrome P450 family 2 subfamily D member 6 (gene/pseudogene))
- CYP2D7 (cytochrome P450 family 2 subfamily D member 7 (gene/pseudogene))
- CYP3A43 (cytochrome P450 family 3 subfamily A member 43)
- CYP3A5 (cytochrome P450 family 3 subfamily A member 5)
- CYP4A11 (cytochrome P450 family 4 subfamily A member 11)
- CYP4A22 (cytochrome P450 family 4 subfamily A member 22)
- CYP51A1 (cytochrome P450 family 51 subfamily A member 1)
- ECHS1 (enoyl-CoA hydratase, short chain 1)
- ECI2 (enoyl-CoA delta isomerase 2)
- EHHADH (enoyl-CoA hydratase and 3-hydroxyacyl CoA dehydrogenase)
- GCDH (glutaryl-CoA dehydrogenase)
- HADHB (hydroxyacyl-CoA dehydrogenase trifunctional multienzyme complex subunit beta)
- IVD (isovaleryl-CoA dehydrogenase)
- SLC27A1 (solute carrier family 27 member 1)

Gene set: PMC6995218-12864 2020 6525 MOESM5 ESM.xlsx-Fatty Acid Metab 29 AR-DEGs-Symbol AR
Study: PMC6995218
